# TAOK1 (TAO kinase 1)

Organism: Homo sapiens
Source: KEA3, BioGRID 2021 library
Content: binding partners from BioGRID

Interacting proteins (18):
MAP3K7, DYNC1I1, OCIAD2, STK26, ABITRAM, NR2C2, NTRK1, STK25, SQSTM1, WT1, C8orf33, STK4, ANO7, GEMIN7, SRBD1, SNW1, CSNK1E, VIRMA
